Organism: Sus scrofa
Source: Gene Ontology annotations
Aspect: biological process
Evidence codes: IBA biological aspect of ancestor; IEA electronic annotation

Genes annotated directly (2):
- ERCC1: involved in, IBA
- XPA (XPA, DNA damage recognition and repair factor): involved in, IBA

Genes annotated directly: involved in, IEA (7):
MC1R, XPC, H2AC25, INO80, DDB2, ACTR5, CUL4B

Further genes annotated to more specific terms (1):
POLD3

GO term: UV-damage excision repair
A DNA repair process that is initiated by an endonuclease that introduces a single-strand incision immediately 5' of a UV-induced damage site. UV-damage excision repair acts on both cyclobutane pyrimidine dimers (CPDs) and pyrimidine-pyrimidone 6-4 photoproducts (6-4PPs).
Identifier: GO:0070914
Synonyms: UV-damaged DNA endonuclease-dependent excision repair; UVDE-dependent excision repair; UVER
Parent terms: is a DNA repair; is a cellular response to UV
Child terms with annotated genes: DNA synthesis involved in UV-damage excision repair (1)
